Organism: Canis lupus familiaris
Source: Gene Ontology annotations
Aspect: cellular component
Evidence codes: IEA electronic annotation

Genes annotated directly (2):
- MYBPC3 (myosin binding protein C3): located in, IEA
- TRIM32 (tripartite motif containing 32): located in, IEA

GO term: striated muscle myosin thick filament
Bipolar filaments formed of polymers of a muscle-specific myosin II isoform, found in the middle of sarcomeres in myofibrils.
Identifier: GO:0005863
Parent terms: is a myosin filament; is a myofilament; part of sarcomere
